Harderian gland development
Mus musculus, Gene Ontology annotations

The process whose specific outcome is the progression of the Harderian gland over time, from its formation to the mature structure. The Harderian gland is an anterior orbital structure usually associated with the nictitating membrane, and produces and secretes a variety of substances to the eye, depending upon the species.

Identifier: GO:0070384
Parent terms: is a gland development
Aspect: biological process
Evidence codes: IMP mutant phenotype

Genes annotated directly (5):
- Fgf10 (fibroblast growth factor 10): acts upstream of or within, IMP (results in development of Harderian gland) PMID:10964474
- Sox9 (SRY (sex determining region Y)-box 9): acts upstream of or within, IMP PMID:24924191
- Abcg2 (ATP binding cassette subfamily G member 2 (Junior blood group)): acts upstream of or within, IMP PMID:17314268
- Rarg (retinoic acid receptor, gamma): acts upstream of or within, IMP (results in development of Harderian gland epithelium) PMID:8388780
- Aldh1a3 (aldehyde dehydrogenase family 1, subfamily A3): involved in, IMP PMID:14623956
